Organism: Mus musculus
Source: miEAA, miRTarBase mature

microRNAs (5):
- mmu-miR-5135
- mmu-miR-804
- mmu-miR-1195
- mmu-miR-3089-5p
- mmu-miR-376c-3p

microRNA set: Angptl7
